# apical ectodermal ridge

Organism: Danio rerio
Source: FishEnrichr library Phenotype GeneRIF Predicted zscore
Set type: genes predicted for the term from their co-expression with genes already linked to it

Genes (98):
- mmp14a (matrix metallopeptidase 14a (membrane-inserted))
- tp63 (tumor protein p63)
- thbs4b (thrombospondin 4b)
- itgb1a (integrin subunit beta 1a)
- net1 (neuroepithelial cell transforming 1)
- pak2a (p21 protein (Cdc42/Rac)-activated kinase 2a)
- hoxc9a (homeobox C9a)
- myo18aa (myosin XVIIIAa)
- angptl2b (angiopoietin like 2b)
- lum (lumican)
- cd2ap (CD2 associated protein)
- ajuba (ajuba LIM protein)
- ism1 (isthmin 1)
- vclb (vinculin b)
- myh9a (myosin, heavy chain 9a, non-muscle)
- bhlha9 (basic helix-loop-helix family, member a9)
- aqp3a (aquaporin 3a)
- wnt5b (wingless-type MMTV integration site family, member 5b)
- fzd2 (frizzled class receptor 2)
- mylpfa (myosin light chain, phosphorylatable, fast skeletal muscle a)
- smyhc1 (slow myosin heavy chain 1)
- enc3 (ectodermal-neural cortex 3)
- sfrp2 (secreted frizzled-related protein 2)
- mmp14b (matrix metallopeptidase 14b (membrane-inserted))
- myhz2 (myosin, heavy polypeptide 2, fast muscle specific)
- notch3 (notch receptor 3)
- lama5 (laminin subunit alpha 5)
- itgav (integrin subunit alpha V)
- disp1 (dispatched RND transporter family member 1)
- tnnt3a (troponin T type 3a (skeletal, fast))
- creb3l2 (cAMP responsive element binding protein 3 like 2)
- sox5 (SRY-box transcription factor 5)
- cfl1l (cofilin 1 (non-muscle), like)
- egfl6 (EGF like domain multiple 6)
- col11a2 (collagen, type XI, alpha 2)
- yap1 (Yes1 associated transcriptional regulator)
- znf503 (zinc finger protein 503)
- fgfr1a (fibroblast growth factor receptor 1a)
- wls (Wnt ligand secretion mediator)
- loxa (lysyl oxidase a)
- hes1 (hes family bHLH transcription factor 1)
- vap (vascular associated protein)
- prdm5 (PR domain containing 5)
- hmcn2 (hemicentin 2)
- pax9 (paired box 9)
- col1a1a (collagen, type I, alpha 1a)
- col12a1b (collagen, type XII, alpha 1b)
- col1a1b (collagen, type I, alpha 1b)
- csnk1da (casein kinase 1, delta a)
- rpl5a (ribosomal protein L5a)
- tmod4 (tropomodulin 4 (muscle))
- fbn3 (fibrillin 3)
- klf6a (KLF transcription factor 6a)
- pdgfra (platelet-derived growth factor receptor, alpha polypeptide)
- grhl1 (grainyhead like transcription factor 1)
- and2 (actinodin2)
- atp1a1a.2 (ATPase Na+/K+ transporting subunit alpha 1a, tandem duplicate 2)
- notch2 (notch receptor 2)
- stac3 (SH3 and cysteine rich domain 3)
- rab11a (RAB11a, member RAS oncogene family)
- smyd1a (SET and MYND domain containing 1a)
- erbb3a (erb-b2 receptor tyrosine kinase 3a)
- fgfr2 (fibroblast growth factor receptor 2)
- and1 (actinodin1)
- fras1 (Fraser extracellular matrix complex subunit 1)
- dlx3b (distal-less homeobox 3b)
- vwa2 (von Willebrand factor A domain containing 2)
- plod1a (procollagen-lysine, 2-oxoglutarate 5-dioxygenase 1a)
- jupa (junction plakoglobin a)
- col4a5 (collagen type IV alpha 5 chain)
- boc (BOC cell adhesion associated, oncogene regulated)
- twist3 (twist3)
- tfap2c (transcription factor AP-2 gamma (activating enhancer binding protein 2 gamma))
- cdon (cell adhesion associated, oncogene regulated)
- mmp2 (matrix metallopeptidase 2)
- col18a1a (collagen type XVIII alpha 1 chain a)
- kremen1 (kringle containing transmembrane protein 1)
- itga6b (integrin subunit alpha 6b)
- mdka (midkine a)
- meis1b (Meis homeobox 1 b)
- actn3a (actinin alpha 3a)
- sparc (secreted protein, acidic, cysteine-rich (osteonectin))
- frem3 (Fras1 related extracellular matrix 3)
- adgrg6 (adhesion G protein-coupled receptor G6)
- lamb1a (laminin subunit beta 1a)
- cav1 (caveolin 1)
- cldnb (claudin b)
- sp9 (sp9 transcription factor)
- col4a6 (collagen, type IV, alpha 6)
- anxa3a (annexin A3a)
- itga8 (integrin subunit alpha 8)
- tfap2a (transcription factor AP-2 alpha)
- mmp11a (matrix metallopeptidase 11a)
- frem2a (FRAS1 related extracellular matrix 2a)
- fbln1 (fibulin 1)
- ntn2 (netrin 2)
- sox9a (SRY-box transcription factor 9a)
- tnni2a.4 (troponin I type 2a (skeletal, fast), tandem duplicate 4)
